# Prominent veins on trunk

Organism: Homo sapiens
Source: Human Phenotype Ontology gene annotations

Prominent thoracic and abdominal veins.

Genes with this phenotype in their diseases (5):
- PPARG (peroxisome proliferator activated receptor gamma): PPARG-related familial partial lipodystrophy (ORPHA:79083, very rare)
- AEBP1 (AE binding protein 1): Classical-like Ehlers-Danlos syndrome type 2 (ORPHA:536532, frequent)
- ATP6V1E1 (ATPase H+ transporting V1 subunit E1): Autosomal recessive cutis laxa type 2, classic type (ORPHA:357074, very frequent)
- ATP6V1A (ATPase H+ transporting V1 subunit A): Autosomal recessive cutis laxa type 2, classic type (ORPHA:357074, very frequent)
- ATP6V0A2 (ATPase H+ transporting V0 subunit a2): Wrinkly skin syndrome (ORPHA:2834, very frequent); Autosomal recessive cutis laxa type 2, classic type (ORPHA:357074, very frequent)

Identifier: HP:0007457
Parent terms: is a Prominent superficial veins
